DYNC1H1 (Homo sapiens): relations recorded in curated interaction databases

DYNC1H1 interacts with AAK1 (IntAct/BioGRID) [PMID 32707033]; AAR2 (BioGRID) [PMID 28515276]; AATK (IntAct/BioGRID) [PMID 35384245]; ACOT7 (BioGRID) [PMID 35008187]; ACTB (BioGRID) [PMID 35271311]; ACTC1 (BioGRID) [PMID 30890647]; ACTR1A (IntAct/BioGRID) [PMID 26496610, 34079125, 35271311]; ADRM1 (BioGRID) [PMID 35831314]; AGR2 (BioGRID) [PMID 30575818]; AKAP1 (BioGRID) [PMID 34079125]; AKAP12 (BioGRID) [PMID 22863883]; ANKRD55 (BioGRID) [PMID 31620119]; AR (BioGRID) [PMID 32814769]; ARF6 (IntAct/BioGRID) [PMID 17353931]; ARFGAP3 (IntAct) [PMID 32814053]; ARRB2 (IntAct/BioGRID) [PMID 17620599]; ASF1B (BioGRID) [PMID 35831314]; ASPH (IntAct) [PMID 32814053]; ATF1 (BioGRID) [PMID 22939629]; ATOH1 (BioGRID) [PMID 27542412]; ATP1A1 (BioGRID) [PMID 35681168]; ATP23 (IntAct) [PMID 32814053]; ATXN3 (BioGRID) [PMID 28180282, 30455355]; AURKB (IntAct/BioGRID) [PMID 32707033]; AXL (IntAct/BioGRID) [PMID 35384245].
DYNC1H1 interacts with BAG3 (IntAct) [PMID 32814053]; BAG6 (BioGRID) [PMID 35271311]; BAP1 (BioGRID) [PMID 35446349]; BCL6 (BioGRID) [PMID 35008187]; BCR (IntAct/BioGRID) [PMID 32707033]; BEX2 (IntAct) [PMID 32814053]; BICD2 (IntAct/BioGRID) [PMID 11483508, 22956769, 25512093, 28718761]; BICRA (IntAct/BioGRID) [PMID 26496610]; BIRC3 (BioGRID) [PMID 30948266]; BMI1 (IntAct/BioGRID) [PMID 24457600, 34316702]; BRCA1 (BioGRID) [PMID 22990118]; BRCA2 (BioGRID) [PMID 27433848]; BRD4 (BioGRID) [PMID 30554943]; BTF3 (BioGRID) [PMID 33644029]; BTG3 (IntAct) [PMID 35914814]; BZW1 (IntAct/BioGRID) [PMID 32814053, 35831314]; C3 (BioGRID) [PMID 35271311]; C9orf78 (BioGRID) [PMID 35241646]; CALCOCO2 (BioGRID) [PMID 33545068]; CAPZA1 (BioGRID) [PMID 35831314]; CAPZB (BioGRID) [PMID 35271311, 35831314]; CARM1 (BioGRID) [PMID 35831314]; CCDC8 (BioGRID) [PMID 24711643]; CCDC88A (BioGRID) [PMID 28718761]; CCDC88C (BioGRID) [PMID 28718761].
DYNC1H1 interacts with CCND1 (BioGRID) [PMID 21654808]; CCNF (BioGRID) [PMID 36114006]; CDC34 (BioGRID) [PMID 29564676]; CDC5L (IntAct/BioGRID) [PMID 11101529, 20467437, 35831314]; CDK2 (BioGRID) [PMID 21319273]; CDK5RAP2 (IntAct) [PMID 35709258]; CDK8 (IntAct) [PMID 32814053]; CDSN (BioGRID) [PMID 33961781]; CEP135 (IntAct) [PMID 35709258]; CEP63 (IntAct) [PMID 35709258]; CFL2 (IntAct) [PMID 32814053]; CFTR (IntAct/BioGRID) [PMID 26618866, 29924966, 36012204]; CHM (BioGRID) [PMID 35271311]; CIT (BioGRID) [PMID 31586073]; CLASP1 (BioGRID) [PMID 35271311]; CLASP2 (BioGRID) [PMID 35271311]; CLIP1 (IntAct/BioGRID) [PMID 26496610, 35271311]; CMYA5 (IntAct) [PMID 19343720]; CNTRL (IntAct/BioGRID) [PMID 26638075]; COPS5 (IntAct/BioGRID) [PMID 21145461]; COQ8A (IntAct/BioGRID) [PMID 32707033]; COX15 (IntAct/BioGRID) [PMID 29128334]; COX20 (BioGRID) [PMID 32296183]; COX4I1 (IntAct) [PMID 32814053]; CREM (BioGRID) [PMID 35227662].
DYNC1H1 interacts with CRY2 (BioGRID) [PMID 25756610]; CRYBB3 (IntAct) [PMID 32814053]; CSAG1 (IntAct) [PMID 32761762]; CSAG2 (IntAct) [PMID 32761762]; CSAG3 (IntAct) [PMID 32761762]; CSDE1 (BioGRID) [PMID 35831314]; CSNK2B (BioGRID) [PMID 21486957]; CTNNB1 (BioGRID) [PMID 27684187]; CTSH (IntAct) [PMID 32814053]; CUL3 (IntAct/BioGRID) [PMID 21145461, 35563538]; CUL7 (BioGRID) [PMID 24711643]; CUL9 (BioGRID) [PMID 33705438]; CWC15 (BioGRID) [PMID 35831314]; CYLD (BioGRID) [PMID 27591049, 31067453]; DCPS (BioGRID) [PMID 29478914]; DCTN1 (IntAct/BioGRID) [PMID 14600259, 22939629, 22956769, 26344197, 26496610, 26638075 and 3 more]; DCTN2 (IntAct/BioGRID) [PMID 26344197, 26496610, 35271311]; DCTN4 (IntAct/BioGRID) [PMID 26496610, 28718761]; DCTN5 (IntAct/BioGRID) [PMID 26496610]; DCUN1D5 (IntAct) [PMID 32814053]; DDB1 (BioGRID) [PMID 35831314]; DDX1 (BioGRID) [PMID 22863883]; DHX15 (BioGRID) [PMID 35831314]; DISC1 (IntAct/BioGRID) [PMID 17043677, 31413325]; DLST (IntAct/BioGRID) [PMID 29128334, 35831314].
DYNC1H1 interacts with DNAH7 (IntAct) [PMID 20360068]; DNAJA3 (BioGRID) [PMID 35831314]; DNM1L (IntAct/BioGRID) [PMID 29128334]; DPP4 (BioGRID) [PMID 34709727]; DSCAM (IntAct) [PMID 35914814]; DSCR9 (IntAct) [PMID 35914814]; DUSP10 (IntAct) [PMID 32814053]; DUSP16 (IntAct/BioGRID) [PMID 28330616]; DUX4 (IntAct/BioGRID) [PMID 26816005]; DYNC1I1 (IntAct/BioGRID) [PMID 22956769, 28514442, 28718761, 33961781]; DYNC1I2 (IntAct/BioGRID) [PMID 22863883, 24986880, 26344197, 26496610, 28514442, 28718761 and 4 more]; DYNC1LI1 (IntAct/BioGRID) [PMID 22863883, 22939629, 26344197, 26496610, 28514442, 28718761 and 3 more]; DYNC1LI2 (IntAct/BioGRID) [PMID 22863883, 22939629, 24986880, 26344197, 26496610, 28718761 and 2 more]; DYNC2LI1 (BioGRID) [PMID 35271311]; DYNLL1 (IntAct/BioGRID/HPRD) [PMID 14760703, 20360068, 24986880, 26496610, 33961781, 35271311 and 1 more]; DYNLL2 (BioGRID) [PMID 33961781, 35271311]; DYNLRB1 (IntAct/BioGRID) [PMID 22939629, 24986880, 26496610, 28718761, 35271311]; DYNLT1 (IntAct/BioGRID) [PMID 22939629, 24986880, 26344197, 26638075, 27173435, 28718761 and 2 more]; DYNLT3 (IntAct/BioGRID) [PMID 22939629, 26496610, 35831314]; ECT2 (BioGRID) [PMID 31586073]; EEF1D (IntAct) [PMID 20195357]; EFTUD2 (BioGRID) [PMID 28515276]; EGFR (IntAct/BioGRID) [PMID 20029029, 31980649]; EGLN3 (BioGRID) [PMID 26972000]; EIF2B5 (IntAct) [PMID 32814053].
DYNC1H1 interacts with EIF3K (BioGRID) [PMID 22863883]; EIF4B (BioGRID) [PMID 35831314]; ELOB (BioGRID) [PMID 35831314]; ELP1 (BioGRID) [PMID 18303054]; EMC1 (BioGRID) [PMID 27342126]; EPB41 (BioGRID) [PMID 10189366]; EPHA1 (IntAct/BioGRID) [PMID 35384245]; EPPK1 (BioGRID) [PMID 22939629]; ESR1 (IntAct) [PMID 25604459]; EZH2 (BioGRID) [PMID 36517590]; FA2H (IntAct) [PMID 32814053]; FASN (BioGRID) [PMID 35831314]; FBXO43 (BioGRID) [PMID 34645483]; FBXO7 (BioGRID) [PMID 27503909]; FBXW11 (BioGRID) [PMID 25515538]; FBXW7 (BioGRID) [PMID 33658012]; FGD5 (BioGRID) [PMID 33762435]; FGFR3 (IntAct/BioGRID) [PMID 35384245]; FLNA (BioGRID) [PMID 22863883, 35831314]; FLNC (BioGRID) [PMID 22939629]; FLT1 (IntAct/BioGRID) [PMID 35384245]; FLT3 (IntAct/BioGRID) [PMID 35384245]; FLT4 (IntAct/BioGRID) [PMID 35384245]; FMR1 (IntAct) [PMID 31413325]; FN1 (BioGRID) [PMID 19738201].
DYNC1H1 interacts with FOXB1 (IntAct/BioGRID) [PMID 25609649]; FOXL1 (IntAct/BioGRID) [PMID 25609649]; FRK (IntAct/BioGRID) [PMID 32707033]; FUS (BioGRID) [PMID 22939629]; G3BP1 (IntAct) [PMID 34901782]; GABARAPL2 (IntAct) [PMID 17353931]; GADD45A (IntAct) [PMID 32814053]; GCN1 (BioGRID) [PMID 35831314]; GEMIN5 (BioGRID) [PMID 35831314]; GFRA1 (BioGRID) [PMID 35831314]; GLE1 (BioGRID) [PMID 32460013]; GRB2 (IntAct/BioGRID) [PMID 19380743]; GRK6 (IntAct/BioGRID) [PMID 32707033]; GRWD1 (BioGRID) [PMID 29991511]; GSPT1 (BioGRID) [PMID 35831314]; GTF2I (BioGRID) [PMID 35831314]; H2BC21 (BioGRID) [PMID 35271311]; H3C1 (IntAct/BioGRID) [PMID 29568061]; H3C10 (IntAct/BioGRID) [PMID 29568061]; H3C11 (IntAct/BioGRID) [PMID 29568061]; H3C12 (IntAct/BioGRID) [PMID 29568061]; H3C2 (IntAct/BioGRID) [PMID 29568061]; H3C3 (IntAct/BioGRID) [PMID 29568061]; H3C4 (IntAct/BioGRID) [PMID 29568061]; H3C6 (IntAct/BioGRID) [PMID 29568061].
DYNC1H1 interacts with H3C7 (IntAct/BioGRID) [PMID 29568061]; H3C8 (IntAct/BioGRID) [PMID 29568061]; HDAC2 (BioGRID) [PMID 30737378]; HDAC6 (BioGRID) [PMID 25342804, 35676659]; HDLBP (BioGRID) [PMID 36244648]; HEATR6 (BioGRID) [PMID 35831314]; HEXIM1 (BioGRID) [PMID 22939629, 29845934]; HNRNPD (IntAct/BioGRID) [PMID 26496610]; HNRNPF (BioGRID) [PMID 35831314]; HNRNPK (BioGRID) [PMID 35831314]; HNRNPL (BioGRID) [PMID 22939629]; HOOK1 (BioGRID) [PMID 28718761]; HOOK2 (IntAct) [PMID 34882091]; HOOK3 (BioGRID) [PMID 28718761]; HSCB (IntAct/BioGRID) [PMID 28380382]; HSD17B10 (IntAct/BioGRID) [PMID 29128334]; HSP90AA1 (IntAct/BioGRID) [PMID 19875381]; HSPA1A (IntAct/BioGRID) [PMID 26496610]; HSPA1B (BioGRID) [PMID 26496610]; HSPA4L (BioGRID) [PMID 35831314]; HSPA5 (BioGRID) [PMID 35831314]; HSPA7 (BioGRID) [PMID 26496610]; HSPA8 (BioGRID) [PMID 27684187, 35831314]; HSPB1 (BioGRID) [PMID 35271311]; HSPH1 (BioGRID) [PMID 35831314].
DYNC1H1 interacts with HTATSF1 (BioGRID) [PMID 22939629]; HTT (IntAct/DIP) [PMID 17500595, 17548833, 32814053]; HULC (BioGRID) [PMID 32572027]; IKBKG (IntAct) [PMID 14743216]; IL16 (IntAct) [PMID 32814053]; ILF2 (BioGRID) [PMID 35831314]; IMPDH2 (BioGRID) [PMID 35831314]; IPO5 (BioGRID) [PMID 35831314]; IQGAP1 (BioGRID) [PMID 35831314]; IRF7 (IntAct/BioGRID) [PMID 30833792]; ISG15 (BioGRID) [PMID 33024031]; ITGA4 (BioGRID) [PMID 22623428]; ITSN1 (IntAct) [PMID 35914814]; JUN (IntAct) [PMID 25609649]; KATNA1 (BioGRID) [PMID 16203747]; KATNAL2 (IntAct) [PMID 26929214]; KATNB1 (IntAct/BioGRID) [PMID 16203747, 26929214]; KCTD9 (BioGRID) [PMID 36055981]; KIF14 (BioGRID) [PMID 31586073]; KIF23 (BioGRID) [PMID 31586073]; KIF5B (BioGRID) [PMID 35831314]; KLC1 (BioGRID) [PMID 35831314]; LARP1 (BioGRID) [PMID 35831314]; LARP7 (BioGRID) [PMID 26725010, 29845934]; LGALS9 (BioGRID) [PMID 31995728].
DYNC1H1 interacts with LGALS9C (IntAct) [PMID 32814053]; LINC01554 (BioGRID) [PMID 30809309]; LLGL2 (BioGRID) [PMID 35831314]; LMBR1L (BioGRID) [PMID 31073040]; LONP1 (BioGRID) [PMID 22939629]; LRRFIP1 (BioGRID) [PMID 22939629]; LRRK2 (IntAct/BioGRID) [PMID 19826009, 31046837]; LUC7L2 (BioGRID) [PMID 35831314]; MAD2L2 (BioGRID) [PMID 30154076]; MAGED1 (IntAct) [PMID 17353931]; MAP1B (BioGRID) [PMID 35777956]; MAP1LC3A (IntAct) [PMID 20562859]; MAP1LC3B (IntAct) [PMID 20562859]; MAP2K7 (IntAct/BioGRID) [PMID 32707033]; MAP3K13 (IntAct/BioGRID) [PMID 32707033]; MAP3K5 (IntAct) [PMID 32814053]; MAPK11 (IntAct) [PMID 32814053]; MAPRE1 (IntAct/BioGRID) [PMID 26496610, 35271311]; MAPT (IntAct) [PMID 35063084]; MAX (IntAct/BioGRID) [PMID 20195357, 22939629]; MCCC1 (BioGRID) [PMID 22939629]; MCCC2 (BioGRID) [PMID 22939629]; MCM2 (BioGRID) [PMID 25963833]; MCMBP (BioGRID) [PMID 35831314]; MECOM (BioGRID) [PMID 23858473].
DYNC1H1 interacts with MEPCE (BioGRID) [PMID 29845934]; METTL21A (BioGRID) [PMID 23349634]; METTL21C (BioGRID) [PMID 23349634]; MKLN1 (IntAct/BioGRID) [PMID 26496610]; MKRN2 (BioGRID) [PMID 32460013]; MOB3C (BioGRID) [PMID 37536630]; MST1R (IntAct/BioGRID) [PMID 35384245]; MTNR1B (IntAct/BioGRID) [PMID 26514267]; MYC (IntAct/BioGRID) [PMID 17314511, 29467282]; NAPA (BioGRID) [PMID 35831314]; NBR1 (BioGRID) [PMID 33545068]; NCAPH (BioGRID) [PMID 35271311]; NCBP1 (BioGRID) [PMID 26344197, 35831314]; NCOA5 (BioGRID) [PMID 22939629]; NDEL1 (BioGRID/HPRD) [PMID 11163259, 11163260, 14970193, 18784752]; NEUROG1 (IntAct) [PMID 32814053]; NF1 (IntAct) [PMID 23583712]; NFKB1 (BioGRID) [PMID 35831314]; NHLRC2 (BioGRID) [PMID 30397336]; NIN (IntAct/BioGRID) [PMID 26638075, 28718761]; NINL (IntAct/BioGRID) [PMID 26485645, 26638075, 28718761]; NME2 (IntAct/BioGRID) [PMID 17353931]; NPHP1 (IntAct/BioGRID) [PMID 26638075]; NR2C2 (BioGRID) [PMID 30463901]; NTF3 (IntAct) [PMID 32814053].
DYNC1H1 interacts with NTRK1 (BioGRID) [PMID 25921289]; NUDCD1 (BioGRID) [PMID 35831314]; NUDCD2 (BioGRID) [PMID 32665550]; NUDCD3 (BioGRID) [PMID 35831314]; NUMA1 (BioGRID) [PMID 26195665, 35831314]; NUP133 (BioGRID) [PMID 22939629]; OBSL1 (BioGRID) [PMID 24711643]; OFD1 (IntAct/BioGRID) [PMID 26638075]; OGA (BioGRID) [PMID 35831314]; OPTN (BioGRID) [PMID 33545068]; OSBP (BioGRID) [PMID 35271311]; OTUB1 (BioGRID) [PMID 35831314]; OTX2 (IntAct) [PMID 32814053]; OXSR1 (BioGRID) [PMID 35271311]; PABIR3 (IntAct) [PMID 32814053]; PAFAH1B1 (IntAct/BioGRID) [PMID 11889140, 12885786, 18784752, 19622634, 26344197, 26496610 and 7 more]; PAFAH1B2 (IntAct) [PMID 26496610]; PAGE4 (BioGRID) [PMID 32698014]; PAK4 (IntAct/BioGRID) [PMID 29100370, 35271311]; PARD6B (BioGRID) [PMID 35831314]; PBK (BioGRID) [PMID 35831314]; PCBP4 (BioGRID) [PMID 33961781]; PDHA1 (IntAct/BioGRID) [PMID 29128334, 35831314]; PDLIM5 (BioGRID) [PMID 35831314]; PEX14 (IntAct/BioGRID) [PMID 21525035].
DYNC1H1 interacts with PEX3 (BioGRID) [PMID 34079125]; PHB1 (BioGRID) [PMID 27025967]; PHB2 (IntAct) [PMID 17353931]; PHLDA3 (IntAct) [PMID 17353931]; PHLPP1 (BioGRID) [PMID 33397691]; PIH1D1 (BioGRID) [PMID 28515276]; PIN4 (BioGRID) [PMID 26344197]; PINK1 (BioGRID) [PMID 31300519]; PLEKHA4 (BioGRID) [PMID 31091453]; PLOD3 (BioGRID) [PMID 22939629]; PLRG1 (BioGRID) [PMID 35831314]; POC5 (IntAct/BioGRID) [PMID 26638075]; POLR2E (IntAct) [PMID 32814053]; POMK (IntAct/BioGRID) [PMID 32707033]; PPIE (BioGRID) [PMID 27684187]; PPP1CA (BioGRID) [PMID 35831314]; PPP1CB (BioGRID) [PMID 35831314]; PPP1R12B (IntAct) [PMID 32814053]; PPP2R1A (BioGRID) [PMID 35831314]; PPP2R3C (IntAct/BioGRID) [PMID 26496610]; PPP4C (IntAct) [PMID 17353931]; PPP6C (BioGRID) [PMID 27684187]; PPT1 (BioGRID) [PMID 26217791]; PRAM1 (IntAct) [PMID 32814053]; PRC1 (BioGRID) [PMID 31586073].
DYNC1H1 interacts with PRKAB2 (IntAct) [PMID 24625528]; PRKAR1A (BioGRID) [PMID 35831314]; PRKCD (BioGRID) [PMID 20395553]; PRKDC (BioGRID) [PMID 35831314]; PRKN (BioGRID) [PMID 35256949, 35509820]; PRMT3 (BioGRID) [PMID 35831314]; PRMT5 (BioGRID) [PMID 26344197]; PRPF19 (BioGRID) [PMID 35831314]; PRPF8 (BioGRID) [PMID 28515276]; PRUNE2 (BioGRID) [PMID 22863883]; PSEN2 (IntAct/BioGRID) [PMID 21163940]; PSKH2 (IntAct/BioGRID) [PMID 32707033]; PSMB3 (BioGRID) [PMID 35831314]; PSMB5 (BioGRID) [PMID 35831314]; PSMB7 (BioGRID) [PMID 35831314]; PSMC5 (BioGRID) [PMID 35831314]; PSMD10 (BioGRID) [PMID 35831314]; PSMD11 (BioGRID) [PMID 35831314]; PSMD13 (BioGRID) [PMID 35831314]; PSMD3 (BioGRID) [PMID 35831314]; PSMD6 (BioGRID) [PMID 35831314]; PSMD7 (BioGRID) [PMID 35831314]; PTCH1 (BioGRID) [PMID 26885983]; PTPN1 (BioGRID) [PMID 35831314]; RAB14 (BioGRID) [PMID 35271311].
DYNC1H1 interacts with RAB5A (IntAct/BioGRID) [PMID 31980649]; RAB5IF (IntAct/BioGRID) [PMID 17353931]; RAD18 (BioGRID) [PMID 27377895]; RAD50 (BioGRID) [PMID 35831314]; RAE1 (BioGRID) [PMID 29293652]; RAF1 (IntAct/BioGRID) [PMID 36244648, 37045861]; RANBP9 (BioGRID) [PMID 22939629]; RASEF (BioGRID) [PMID 33961781]; RBM39 (BioGRID) [PMID 28302793]; RBMX (BioGRID) [PMID 35831314]; RCC2 (BioGRID) [PMID 35831314]; RELA (BioGRID) [PMID 35831314]; RHBDD2 (BioGRID) [PMID 32296183]; RIN3 (IntAct/BioGRID) [PMID 32552912]; RIOK1 (BioGRID) [PMID 21081503]; RMC1 (IntAct/BioGRID) [PMID 33144569]; RNF123 (BioGRID) [PMID 29676528]; RNF181 (BioGRID) [PMID 29511261]; RNF2 (BioGRID) [PMID 24457600]; RPA1 (BioGRID) [PMID 35831314]; RPA2 (BioGRID) [PMID 22939629]; RPGRIP1L (IntAct/BioGRID) [PMID 26638075]; RPRD2 (IntAct/BioGRID) [PMID 26496610]; RPS20 (BioGRID) [PMID 35831314]; RPS24 (BioGRID) [PMID 22863883].
DYNC1H1 interacts with RPS5 (BioGRID) [PMID 22863883]; RPS6KA5 (IntAct/BioGRID) [PMID 32707033]; RPS6KL1 (IntAct/BioGRID) [PMID 32707033]; RTP4 (IntAct) [PMID 32814053]; RUFY1 (BioGRID) [PMID 23144738, 36282215]; RUVBL2 (BioGRID) [PMID 26344197, 35831314]; RXRG (IntAct) [PMID 32814053]; RYBP (IntAct) [PMID 34316702]; RYK (BioGRID) [PMID 21875946]; SAP30BP (BioGRID) [PMID 22939629]; SCAPER (IntAct) [PMID 32814053]; SCLT1 (IntAct/BioGRID) [PMID 26638075]; SEC23IP (BioGRID) [PMID 35831314]; SERBP1 (BioGRID) [PMID 22863883]; SERPINA12 (BioGRID) [PMID 33961781]; SF3A1 (BioGRID) [PMID 22939629]; SF3B1 (BioGRID) [PMID 35831314]; SF3B2 (BioGRID) [PMID 35831314]; SF3B4 (BioGRID) [PMID 35831314]; SGK3 (IntAct/BioGRID) [PMID 32707033]; SINHCAF (BioGRID) [PMID 22865885]; SIRT1 (IntAct/BioGRID) [PMID 19343720]; SIRT7 (BioGRID) [PMID 22586326]; SKI (BioGRID) [PMID 25670202]; SLC16A11 (IntAct) [PMID 28666119].
DYNC1H1 interacts with SLC25A1 (BioGRID) [PMID 27684187]; SLK (BioGRID) [PMID 35831314]; SMAD2 (BioGRID/HPRD) [PMID 15231748]; SMC3 (BioGRID) [PMID 31010829]; SMS (BioGRID) [PMID 35831314]; SNCA (IntAct/BioGRID) [PMID 17893145, 26496610]; SNRPA (BioGRID) [PMID 35831314]; SNRPA1 (BioGRID) [PMID 22939629, 35831314]; SNRPB (IntAct/BioGRID) [PMID 17353931]; SNRPD1 (BioGRID) [PMID 35831314]; SNRPD2 (BioGRID) [PMID 35831314]; SNRPD3 (BioGRID) [PMID 35831314]; SNW1 (IntAct) [PMID 20467437]; SNX4 (BioGRID) [PMID 35831314]; SP1 (IntAct/BioGRID) [PMID 35140242]; SPART (IntAct/BioGRID) [PMID 19765186]; SPATA46 (IntAct) [PMID 32814053]; SPRTN (BioGRID) [PMID 23254330, 33567341]; SPTLC1 (BioGRID) [PMID 35271311]; SQSTM1 (BioGRID) [PMID 33545068]; SRRM1 (BioGRID) [PMID 35831314]; SRSF1 (BioGRID) [PMID 35831314]; SRSF2 (BioGRID) [PMID 35831314]; SRSF3 (BioGRID) [PMID 35831314]; SRSF9 (BioGRID) [PMID 22939629, 35831314].
DYNC1H1 interacts with STIP1 (BioGRID) [PMID 33239621]; STK32C (IntAct/BioGRID) [PMID 32707033]; STK38 (IntAct/BioGRID) [PMID 32707033]; STK40 (BioGRID) [PMID 28089446]; STRN (BioGRID) [PMID 22939629]; STRN4 (BioGRID) [PMID 22939629]; SUMO2 (BioGRID) [PMID 32786267]; SUZ12 (BioGRID) [PMID 24457600]; SYNCRIP (IntAct/BioGRID) [PMID 26496610, 32814053]; TAL1 (IntAct/BioGRID) [PMID 35140242]; TCAP (IntAct) [PMID 32814053]; TCTE1 (IntAct) [PMID 26638075]; TEK (IntAct/BioGRID) [PMID 35384245]; TENT5A (BIND/IntAct/BioGRID) [PMID 15231748]; TES (BioGRID) [PMID 28378594]; TEX12 (IntAct) [PMID 32814053]; TFCP2 (BioGRID) [PMID 31501420]; TIMM17B (IntAct) [PMID 32814053]; TIPARP (BioGRID) [PMID 35439318]; TMPRSS6 (IntAct) [PMID 32814053]; TMTC1 (IntAct) [PMID 32814053]; TNIK (IntAct/BioGRID) [PMID 17043677, 31413325]; TNKS1BP1 (BioGRID) [PMID 22939629]; TOLLIP (BioGRID) [PMID 33545068]; TOP2A (BioGRID) [PMID 35831314].
DYNC1H1 interacts with TOP3B (BioGRID) [PMID 35748872]; TOR1A (IntAct/BioGRID) [PMID 17353931]; TP53 (BioGRID) [PMID 32807901]; TPD52 (BioGRID) [PMID 26496610]; TPM2 (BioGRID) [PMID 22939629]; TPR (BioGRID) [PMID 35831314]; TRAF6 (IntAct) [PMID 17353931]; TRAP1 (BioGRID) [PMID 33961781]; TRIM23 (BioGRID) [PMID 35844135]; TRIM28 (BioGRID) [PMID 29955894, 35831314]; TRIM58 (BioGRID) [PMID 25241935]; TRIM67 (BioGRID) [PMID 36215168]; TSC22D1 (IntAct/BioGRID) [PMID 17353931]; TSN (BioGRID) [PMID 35831314]; TSNAX (BioGRID) [PMID 35831314]; TSR2 (BioGRID) [PMID 35271311]; TUBB4B (BioGRID) [PMID 35271311]; U2AF2 (BioGRID) [PMID 22939629]; UBE2O (BioGRID) [PMID 36273042]; UNK (BioGRID) [PMID 25737280]; USP11 (BioGRID) [PMID 29293652]; USP14 (BioGRID) [PMID 30425250]; USP15 (BioGRID) [PMID 35831314]; USP48 (BioGRID) [PMID 35831314]; USP53 (BioGRID) [PMID 35654790].
DYNC1H1 interacts with USP7 (BioGRID) [PMID 25925205]; VCAM1 (IntAct/BioGRID) [PMID 19738201, 22623428]; VCP (BioGRID) [PMID 35562734]; VIRMA (BioGRID) [PMID 29507755]; WBP1L (IntAct) [PMID 32814053]; WDR5 (IntAct/BioGRID) [PMID 32814053, 33022573]; WWP2 (IntAct) [PMID 32814053]; XRCC5 (BioGRID) [PMID 22939629]; YAP1 (BioGRID) [PMID 31501420]; YARS1 (BioGRID) [PMID 22939629]; YBX1 (BioGRID) [PMID 22863883]; YWHAB (BioGRID) [PMID 35271311]; YWHAE (BioGRID) [PMID 35271311]; YWHAG (HPRD) [PMID 15324660]; YWHAQ (BioGRID) [PMID 15161933]; YWHAZ (IntAct/BioGRID) [PMID 15161933, 35271311]; ZC3H4 (BioGRID) [PMID 22939629]; ZDHHC5 (IntAct) [PMID 31402609]; ZHX1-C8orf76 (IntAct) [PMID 32814053]; ZNF16 (IntAct) [PMID 21874239]; ZNF746 (BioGRID) [PMID 25315684]; ZRANB1 (BioGRID) [PMID 35944360]; ZUP1 (BioGRID) [PMID 29563501].
DYNC1H1 is in a complex with BCAS2 (CORUM) [PMID 11101529]; BZW1 (CORUM) [PMID 11101529]; CDC5L (CORUM) [PMID 11101529]; CWC15 (CORUM) [PMID 11101529]; DCTN1 (CORUM) [PMID 17403682]; DYNC1I1 (CORUM) [PMID 17403682]; DYNC1I2 (IntAct) [PMID 14681455, 24986880]; DYNC1LI1 (CORUM) [PMID 17403682]; DYNC1LI2 (IntAct) [PMID 14681455, 24986880]; DYNLL1 (IntAct/CORUM) [PMID 14681455, 17403682, 24986880]; DYNLRB1 (IntAct) [PMID 14681455, 24986880]; DYNLT1 (IntAct) [PMID 14681455, 24986880]; GCN1 (CORUM) [PMID 11101529]; HSPA8 (CORUM) [PMID 11101529]; ILF2 (CORUM) [PMID 11101529]; PLRG1 (CORUM) [PMID 11101529]; PPM1D (CORUM) [PMID 11101529]; PPP1CA (CORUM) [PMID 11101529]; PRKDC (CORUM) [PMID 11101529]; PRPF19 (CORUM) [PMID 11101529]; RBMX (CORUM) [PMID 11101529]; SCAF8 (CORUM) [PMID 11101529]; SF3B1 (CORUM) [PMID 11101529]; SF3B2 (CORUM) [PMID 11101529]; SF3B4 (CORUM) [PMID 11101529].
DYNC1H1 is in a complex with SFI1 (CORUM) [PMID 11101529]; SFPQ (CORUM) [PMID 11101529]; SNRPA (CORUM) [PMID 11101529]; SNRPA1 (CORUM) [PMID 11101529]; SNRPD1 (CORUM) [PMID 11101529]; SNRPD2 (CORUM) [PMID 11101529]; SNRPD3 (CORUM) [PMID 11101529]; SRRM1 (CORUM) [PMID 11101529]; SRSF1 (CORUM) [PMID 11101529]; SRSF2 (CORUM) [PMID 11101529]; TCF4 (CORUM) [PMID 11101529]; TOP2A (CORUM) [PMID 11101529].